Signature: Kaposis sarcoma
Species: Homo sapiens
Database: PTMsigDB
Category: disease-associated sites curated by PhosphoSitePlus

Proteins with sites that go up (5):
- AKT1 (AKT serine/threonine kinase 1): T308 up; PMID 21819957
- NFE2L2 (NFE2 like bZIP transcription factor 2): S40 up; PMID 25505069, 25340789
- NPM1 (nucleophosmin 1): T199 up; PMID 20333249
- PTEN (phosphatase and tensin homolog): S380 up; PMID 21819957
- RPS6 (ribosomal protein S6): S235 up; S236 up; PMID 21819957
